SLC35B4 (Homo sapiens): relations recorded in curated interaction databases

SLC35B4 interacts with AQP6 (IntAct/BioGRID) [PMID 32296183]; AURKA (BioGRID) [PMID 36736316]; CD79A (IntAct/BioGRID) [PMID 32296183]; CFTR (IntAct) [PMID 35156780]; CISD2 (IntAct/BioGRID) [PMID 32296183]; CLDN5 (IntAct/BioGRID) [PMID 32296183]; CPLX4 (IntAct/BioGRID) [PMID 32296183]; CREB3L1 (IntAct/BioGRID) [PMID 25416956, 32296183]; EBAG9 (IntAct/BioGRID) [PMID 32296183]; ERGIC3 (IntAct/BioGRID) [PMID 32296183]; ERP29 (IntAct/BioGRID) [PMID 32296183]; FAM209A (IntAct/BioGRID) [PMID 32296183]; FAM210B (IntAct/BioGRID) [PMID 32296183]; FFAR2 (IntAct/BioGRID) [PMID 32296183]; GPR152 (IntAct/BioGRID) [PMID 32296183]; GPX8 (IntAct/BioGRID) [PMID 32296183]; HNF4A (BIND) [PMID 14988562]; HSD17B13 (IntAct/BioGRID) [PMID 32296183]; KASH5 (IntAct/BioGRID) [PMID 32296183]; LHFPL5 (IntAct/BioGRID) [PMID 32296183]; LMNA (BioGRID) [PMID 24623722]; MMGT1 (IntAct/BioGRID) [PMID 32296183]; MUC1 (IntAct/BioGRID) [PMID 32296183]; NXF1 (BioGRID) [PMID 22658674]; PDIA4 (BioGRID) [PMID 34079125].
SLC35B4 interacts with PDZK1IP1 (IntAct/BioGRID) [PMID 32296183]; PVR (IntAct/BioGRID) [PMID 32296183]; RHBDL2 (IntAct/BioGRID) [PMID 32296183]; SCARA5 (IntAct/BioGRID) [PMID 32296183]; SLC18A1 (IntAct/BioGRID) [PMID 32296183]; STOM (IntAct/BioGRID) [PMID 32296183]; TBXA2R (IntAct/BioGRID) [PMID 32296183]; TCTN3 (IntAct/BioGRID) [PMID 26638075]; TMEM130 (IntAct/BioGRID) [PMID 32296183]; TMEM237 (IntAct/BioGRID) [PMID 32296183]; TMEM52B (IntAct/BioGRID) [PMID 32296183]; TYROBP (IntAct/BioGRID) [PMID 32296183]; VSIR (IntAct/BioGRID) [PMID 32296183].